# CAMK1D (calcium/calmodulin dependent protein kinase ID)

Organism: Homo sapiens
Source: KEA3, STRING.bind library
Content: physical partners from STRING

Interacting proteins (7):
- CALM2 (calmodulin 2)
- CALML6 (calmodulin like 6)
- CALML4 (calmodulin like 4)
- CALM1 (calmodulin 1)
- CALML3 (calmodulin like 3)
- CALML5 (calmodulin like 5)
- CALM3 (calmodulin 3)
